Organism: Canis lupus familiaris
Source: Gene Ontology annotations
Aspect: cellular component
Evidence codes: IBA biological aspect of ancestor; IEA electronic annotation

Genes annotated directly (3):
- BIVM (basic, immunoglobulin-like variable motif containing): part of, IBA
- ERCC3 (ERCC excision repair 3, TFIIH core complex helicase subunit): part of, IEA
- ERCC5 (ERCC excision repair 5, endonuclease): part of, IBA

GO term: nucleotide-excision repair factor 3 complex
One of several protein complexes involved in nucleotide-excision repair; possesses endodeoxynuclease and DNA helicase activities. In S. cerevisiae, it is composed of Rad2p and the core TFIIH-Ssl2p complex (core TFIIH is composed of Rad3p, Tfb1p, Tfb2p, Ssl1p, Tfb4p and Tfb5p. Note that Ssl2p is also called Rad25p).
Identifier: GO:0000112
Synonyms: NEF3 complex
Parent terms: is a nucleotide-excision repair complex
